# multiple congenital anomalies-hypotonia-seizures syndrome 3

Organism: Caenorhabditis elegans
Source: Alliance of Genome Resources disease annotations
Evidence codes: IEA electronic annotation

A multiple congenital anomalies-hypotonia-seizures syndrome that is characterized by neonatal hypotonia, lack of psychomotor development, seizures, dysmorphic features, and variable congenital anomalies involving the cardiac, urinary, and gastrointestinal systems and that has material basis in homozygous or compound heterozygous mutation in the PIGT gene on chromosome 20q13.

Associated genes (1):
- pigt-1 (Phosphatidylinositol glycan, class T): implicated via orthology, IEA based on PIGT (Hsa)

Identifier: DOID:0080140
Synonyms: GLYCOSYLPHOSPHATIDYLINOSITOL BIOSYNTHESIS DEFECT 7; GPIBD7; Light Fixation Seizure Syndrome; MCAHS3; M Syndrome
Parent terms: is a autosomal recessive disease; is a multiple congenital anomalies-hypotonia-seizures syndrome; is a retinitis pigmentosa; is a intellectual disability; is a Glycosylphosphatidylinositol Deficiency; is a Multiple Abnormalities
